# PMC6160413 F6

Organism: Homo sapiens
Source: Enrichr library PFOCR Pathways 2023
Set type: genes read from a pathway figure of a published paper
Resource: https://pfocr.wikipathways.org/

Genes (9):
GPD2 TIA1 GPD1 TPI1 ACO1 FBP1 ADH4 ENO2 ACO2

Study: PMC6160413
